Organism: Mus musculus
Source: CellMarker 2.0
Tissue: Heart valve
Condition: normal

Marker genes (1):
- Adamts19 (ADAM metallopeptidase with thrombospondin type 1 motif 19): experiment (PMID 31844321)

Cell type: Valvular interstitial cell, Heart valve
Papers: Loss of ADAMTS19 causes progressive non-syndromic heart valve disease. Nature genetics 2019 (PMID 31844321)
